Pathway: pyrimidine deoxyribonucleotides biosynthesis from CTP
Species: Saccharomyces cerevisiae
Database: YeastCyc, ConsensusPathDB

Genes (10):
CDC21, CDC8, DCD1, RNR1, RNR2, RNR4, TRX1, TRX2, TRX3, YNK1
